# hypertrophic cardiomyopathy 12

Organism: Saccharomyces cerevisiae S288C
Source: Alliance of Genome Resources disease annotations
Evidence codes: IEA electronic annotation

A familial hypertrophic cardiomyopathy that has material basis in heterozygous mutation in the CSRP3 gene on chromosome 11p15.

Associated genes (1):
- LRG1 (GTPase-activating protein LRG1): implicated via orthology, IEA based on CSRP3 (Hsa), Csrp3 (Mmu)

Identifier: DOID:0110318
Synonyms: cardiomyopathy familial hypertrophic 12; CMH12
Parent terms: is a familial hypertrophic cardiomyopathy
